GO term: diadenosine polyphosphate metabolic process
Species: Candida albicans SC5314
Database: Gene Ontology annotations
Description: The chemical reactions and pathways involving diadenosine polyphosphate, a derivative of the nucleoside adenosine with phosphate groups attached.
Identifier: GO:0015959
Synonyms: diadenosine polyphosphate metabolism
Parent terms: is a nucleotide metabolic process
Child terms with annotated genes: diadenosine polyphosphate catabolic process (2)
Aspect: biological process
Evidence codes: IEA electronic annotation

Genes annotated directly (1):
- CAALFM_C502220CA (polyphosphatase): acts upstream of or within, IEA

Further genes annotated to more specific terms (1):
- HNT2 (bis(5'-adenosyl)-triphosphatase)
